Organism: Drosophila melanogaster
Source: Alliance of Genome Resources curated wild-type expression

Genes expressed here (3):
- Gr28b (Gustatory receptor 28b): (adult stage, in situ reporter) PMID:21870111
- Gr32a (Gustatory receptor 32a): (adult stage, in situ reporter) PMID:21870111
- Gr64c (Gustatory receptor 64c): (adult stage, in situ reporter) PMID:21870111

Further genes annotated to more specific terms (7):
Abd-B, ChAT, dsx, elav, fru, Gr68a, Ilp7

Structure: male-specific neuron
Neuron of the male that is not found in the female.
Identifier: FBbt:00048239
Parent terms: is a male-specific anatomical entity; is a sexually-dimorphic neuron
Child terms with annotated genes: adult doublesex TN1 (male) neuron (3); adult doublesex TN2 (male) neuron (2); adult doublesex pLN (male) neuron (1); adult gustatory receptor neuron Gr68a (male) (1); adult doublesex pMN3 (male) neuron (1); adult male copulation reporting neuron (2); serotonergic abdominal giant (male) neuron (2); adult fruitless pIP10 (male) neuron (1); adult fruitless dPR1 neuron (1); adult fruitless pMP2 neuron (1)
